Term: ICD10:L30
Species: Homo sapiens
Database: DISEASES (Jensen lab), knowledge channel; confidence from 1 to 5

Genes annotated directly (3):
- CARD11 (caspase recruitment domain family member 11): confidence 5, MedlinePlus
- FLG (filaggrin): confidence 5, MedlinePlus
- ATP2C1 (ATPase secretory pathway Ca2+ transporting 1): confidence 5, MedlinePlus

Genes annotated directly: confidence 5, MedlinePlus | confidence 4, UniProtKB-KW (10):
COL17A1 LAMA3 COL7A1 LAMB3 ITGA6 LAMC2 KRT5 KRT14 ITGB4 PLEC

Genes annotated directly: confidence 4, UniProtKB-KW (6):
- CD151 (CD151 molecule (Raph blood group))
- DSP (desmoplakin)
- DST (dystonin)
- EXPH5 (exophilin 5)
- ITGA3 (integrin subunit alpha 3)
- KLHL24 (kelch like family member 24)
